Set: pima
Species: Homo sapiens
Database: Harmonizome dataset GeneRIF Biological Term Annotations
Set type: biological term
Association: gene-biological term associations from literature-supported statements describing functions of genes
Measurement: association by literature curation

Genes (36):
- CHRM3 (cholinergic receptor muscarinic 3)
- DIO2 (iodothyronine deiodinase 2)
- SLC30A8 (solute carrier family 30 member 8)
- PPARG (peroxisome proliferator activated receptor gamma)
- IL6 (interleukin 6)
- CST3 (cystatin C)
- HSD11B1 (hydroxysteroid 11-beta dehydrogenase 1)
- FOXC2 (forkhead box C2)
- OGA (O-GlcNAcase)
- SIM1 (SIM bHLH transcription factor 1)
- CDKN2B (cyclin dependent kinase inhibitor 2B)
- PTGS2 (prostaglandin-endoperoxide synthase 2)
- IGF2BP2 (insulin like growth factor 2 mRNA binding protein 2)
- UCP2 (uncoupling protein 2)
- EXT2 (exostosin glycosyltransferase 2)
- KCNQ1 (potassium voltage-gated channel subfamily Q member 1)
- PPY (pancreatic polypeptide)
- GCK (glucokinase)
- IRS1 (insulin receptor substrate 1)
- FASN (fatty acid synthase)
- PRKAB2 (protein kinase AMP-activated non-catalytic subunit beta 2)
- TCF7L2 (transcription factor 7 like 2)
- ADIPOQ (adiponectin, C1Q and collagen domain containing)
- HNF4A (hepatocyte nuclear factor 4 alpha)
- IRS2 (insulin receptor substrate 2)
- HHEX (hematopoietically expressed homeobox)
- RETN (resistin)
- LMX1A (LIM homeobox transcription factor 1 alpha)
- FTO (FTO alpha-ketoglutarate dependent dioxygenase)
- CDKAL1 (CDKAL1 threonylcarbamoyladenosine tRNA methylthiotransferase)
- CACNA1E (calcium voltage-gated channel subunit alpha1 E)
- KCNJ10 (potassium inwardly rectifying channel subfamily J member 10)
- MC4R (melanocortin 4 receptor)
- ARHGEF12 (Rho guanine nucleotide exchange factor 12)
- PTPN1 (protein tyrosine phosphatase non-receptor type 1)
- ENSA (endosulfine alpha)
